Organism: Homo sapiens
Source: Enrichr library Rare Diseases GeneRIF Gene Lists
Set type: genes associated with a disease
Resource: https://www.ncbi.nlm.nih.gov/gene/about-generif

Genes (53):
FBN1, ADAM17, ANGPT1, NPPB, ACVRL1, LGALS3, PTH, GSK3B, NF1, TAB2, JAG1, PTPN1, KRAS, PTPN11, MGP, MTHFR, MAP2K1, HAND2, GGCX, VDR, TAB3, CRP, ICAM1, PPP1R13L, EPHA2,
TBX1, BRAF, BMPR1A, RAF1, HSPA1A, TNNI3, GATA4, MMACHC, TLR2, NPPA, SMAD4, EPO, SOS1, MAP2K2, BMPR2, MAOA, KCNJ2, MAPK1, AKT1, PIK3CA, TLR4, TBX5, ITPR1, NFATC1, RIT1,
VCAM1, SASH1, NKX2-5

Gene list: Pulmonary valve stenosis
